Drug targets in DrugBank (Homo sapiens), target genes, then the drug

SOD1, DRD2, HTR7, DRD4, SLC6A4, DRD5, SLC18A2, HTR3A, SLC6A2, SLC6A3, DRD3, HTR1A, DRD1, HTR3B, DBH: Dopamine
SOD1, ADRB3, IL12B, ADRB1, ADRB2: Isoprenaline
SOD1, PREP: S-oxy-L-cysteine
SOD1: Tempol
SOD2: 3-Fluoro-L-tyrosine
SORD: Cp-166572, 2-Hydroxymethyl-4-(4-N,N-Dimethylaminosulfonyl-1-Piperazino)-Pyrimidine
SOST: Romosozumab
SP1: Terameprocol
SPHK1, S1PR3, DRD3, S1PR4, S1PR1, S1PR5, HDAC1: Fingolimod
SPHK1, XIAP, ENOX2: Idronoxil
SPHK2: Opaganib
SPINK6: Leucine - Reduced Carbonyl
SPR, CS: Oxaloacetate Ion
SQLE: Butenafine
SQLE: Naftifine
SQLE: Terbinafine
SQLE: Tolnaftate
SRC: (2E)-N-{4-[(3-bromophenyl)amino]quinazolin-6-yl}-4-(dimethylamino)but-2-enamide
SRC: 1-(1-methylethyl)-3-quinolin-6-yl-1H-pyrazolo[3,4-d]pyrimidin-4-amine
SRC, LYN, LCK: 1-Tert-Butyl-3-(4-Chloro-Phenyl)-1h-Pyrazolo[3,4-D]Pyrimidin-4-Ylamine
SRC: 1-[1-(3-aminophenyl)-3-tert-butyl-1H-pyrazol-5-yl]-3-phenylurea
SRC: 1-cyclobutyl-3-(3,4-dimethoxyphenyl)-1H-pyrazolo[3,4-d]pyrimidin-4-amine
SRC: 2-(4-CARCOXY-5-ISOPROPYLTHIAZOLYL)BENZOPIPERIDINE
SRC: 2-[4-[(Z)-2-Acetamido-3-oxo-3-[[(3S)-2-oxo-1-[(4-phenylphenyl)methyl]azepan-3-yl]amino]prop-1-enyl]-2-formylphenyl]acetic acid
SRC: 4-[(4-METHYL-1-PIPERAZINYL)METHYL]-N-[3-[[4-(3-PYRIDINYL)-2-PYRIMIDINYL]AMINO]PHENYL]-BENZAMIDE
SRC, LCK: AP-22408
SRC: Anlotinib
SRC, PDGFRA: Crenolanib
SRC: DPI59
SRC: ISO24
SRC: KX-2361
SRC, SNRPA: Malonic acid
SRC: Masitinib
SRC, EGFR: N-(4-PHENYLAMINO-QUINAZOLIN-6-YL)-ACRYLAMIDE
SRC: N6-Benzyl Adenosine-5'-Diphosphate
SRC: Oxalic Acid
SRC: PAS219
SRC: PASBN
SRC, ERBB2, EGFR: PD-168393
SRC: Paratoulene phosphate
